Relations of Homo sapiens KLK7 in MSigDB transcription factor motif sets, through Pathway Commons

KLK7 has its expression controlled by GTF2A1; GTF2A2; PAX4.